Organism: Homo sapiens
Source: Harmonizome dataset GO Biological Process Annotations 2023
Set type: biological process
Association: gene-biological process associations from curated gene annotations
Measurement: association by literature curation

Genes (18):
- AGT (angiotensinogen)
- AKAP6 (A-kinase anchoring protein 6)
- BMP10 (bone morphogenetic protein 10)
- CAMK2D (calcium/calmodulin dependent protein kinase II delta)
- EDN1 (endothelin 1)
- HAND2 (heart and neural crest derivatives expressed 2)
- IGF1 (insulin like growth factor 1)
- IL6ST (interleukin 6 cytokine family signal transducer)
- MEF2A (myocyte enhancer factor 2A)
- MTPN (myotrophin)
- NR4A3 (nuclear receptor subfamily 4 group A member 3)
- PARP1 (poly(ADP-ribose) polymerase 1)
- PDE9A (phosphodiesterase 9A)
- PRKCA (protein kinase C alpha)
- ROCK1 (Rho associated coiled-coil containing protein kinase 1)
- ROCK2 (Rho associated coiled-coil containing protein kinase 2)
- SLC9A1 (solute carrier family 9 member A1)
- TRPC3 (transient receptor potential cation channel subfamily C member 3)

Gene list: positive regulation of cardiac muscle hypertrophy
Any process that increases the rate, frequency or extent of the enlargement or overgrowth of all or part of the heart due to an increase in size (not length) of individual cardiac muscle fibers, without cell division. (Gene Ontology, GO_0010613)
Link: http://amigo.geneontology.org/amigo/term/GO_0010613
